Set: ltc4s
Organism: Homo sapiens
Source: Harmonizome dataset GeneRIF Biological Term Annotations
Set type: biological term
Association: gene-biological term associations from literature-supported statements describing functions of genes
Measurement: association by literature curation
leukotriene C4 synthase. The MAPEG (Membrane Associated Proteins in Eicosanoid and Glutathione metabolism) family includes a number of human proteins, several of which are involved the production of leukotrienes. This gene encodes an enzyme that catalyzes the first step in the biosynthesis of cysteinyl leukotrienes, potent biological compounds derived from arachidonic acid. Leukotrienes have been implicated as mediators of anaphylaxis and inflammatory conditions such as human bronchial asthma. This protein localizes to the nuclear envelope and adjacent endoplasmic reticulum. [provided by RefSeq, Jul 2008] (NCBI Entrez Gene Database, 4056)

Genes (5):
LTC4S, ALOX5AP, ALOX5, CYSLTR1, PTGDR
